positive regulation of interleukin-5 production
Bos taurus, Gene Ontology annotations

Any process that activates or increases the frequency, rate, or extent of interleukin-5 production.

Identifier: GO:0032754
Synonyms: positive regulation of IL-5 production; up regulation of interleukin-5 production; up-regulation of interleukin-5 production; upregulation of interleukin-5 production
Parent terms: is a positive regulation of cytokine production; is a regulation of interleukin-5 production
Regulates: positively regulates interleukin-5 production
Aspect: biological process
Evidence codes: IEA electronic annotation; ISS sequence or structural similarity

Genes annotated directly (3):
- IL33R (interleukin 33 receptor): involved in, IEA
- GATA3 (GATA binding protein 3): involved in, ISS
- IL1RAP (interleukin 1 receptor accessory protein): involved in, IEA
